Epithelial cell, Intestine, Colorectal Cancer
Homo sapiens, CellMarker 2.0

Cell Ontology: CL:0000066
Papers: CAPS1 promotes colorectal cancer metastasis via Snail mediated epithelial mesenchymal transformation. Oncogene 2019 (PMID 30742066) | Synergistic antitumor effect of 5-fluorouracil with the novel LSD1 inhibitor ZY0511 in colorectal cancer. Therapeutic advances in medical oncology 2020 (PMID 32754230) | 2-Hydroxylation of Fatty Acids Represses Colorectal Tumorigenesis and Metastasis via the YAP Transcriptional Axis. Cancer research 2020 (PMID 33203703) | Multiregion single-cell sequencing reveals the transcriptional landscape of the immune microenvironment of colorectal cancer. Clinical and translational medicine 2021 (PMID 33463049) | Tumor bud-derived CCL5 recruits fibroblasts and promotes colorectal cancer progression via CCR5-SLC25A24 signaling. Journal of experimental & clinical cancer research : CR 2022 (PMID 35241150)
Tissue: Intestine
Condition: Colorectal Cancer

Marker genes (5):
- CD24 (CD24 molecule): experiment (PMID 33463049)
- CDH1 (cadherin 1): experiment (PMID 33463049)
- E-cadherin: experiment (PMID 32754230, 33203703, 35241150)
- EPCAM (epithelial cell adhesion molecule): experiment (PMID 33463049)
- TJP1 (tight junction protein 1): reported as ZO-1; experiment (PMID 30742066)
